glycosyltransferase activity
Xenopus laevis, Gene Ontology annotations

Catalysis of the transfer of a glycosyl group from one compound (donor) to another (acceptor).

Identifier: GO:0016757
Synonyms: transferase activity, transferring glycosyl groups; transglycosidase activity; transglycosylase activity
Parent terms: is a transferase activity
Child terms with annotated genes: UDP-glycosyltransferase activity (148); sialyltransferase activity (32); hexosyltransferase activity (212); pentosyltransferase activity (57)
Aspect: molecular function
Evidence codes: IEA electronic annotation

Genes annotated directly: enables, IEA (95):
alg1.L, alg11.L, alg11.S, alg12.L, alg2.L, alg9.L, b3glct.L, b3glct.S, b4galt1.2.S, b4galt1.L, b4galt1.S, b4galt1l.L, b4galt2.L, b4galt2.S, b4galt3.L, b4galt3.S, b4galt3l1.L, b4galt3l1.S, b4galt3l2.L, b4galt3l2.S, b4galt4.L, b4galt4.S, b4galt5.L, b4galt5.S, b4galt6.L,
b4galt6.S, b4galt7.L, b4galt7.S, c1galt1.L, c1galt1.S, eogt.L, ext1.L, ext1.S, ext2.L, ext2.S, extl2.L, extl3.L, extl3.S, fut3.L, fut4.S, fut5.S, fut6.2.L, fut6.S, fut7.L, fut8.L, fut8.S, fut9.L, fut9.S, gcnt1.L, gcnt1.S,
gcnt2.2.L, gcnt2.2.S, gcnt3.L, gcnt3.S, glt1d1.L, glt8d1.L, glt8d2.L, glt8d2.S, gxylt1.L, gxylt2.L, gxylt2.S, gyg1.L, gyg1.S, gyg2.L, large1.L, large2.L, large2.S, lfng.L, lfng.S, ogt.L, pgap4.L, piga.L, pigb.L, pigb.S, pigz.L,
pofut3.L, pofut4.L, pofut4.S, pomgnt2.L, qtman.S, rfng.L, rtf2.L, st6galnac6.S, ttc5.S, ugcg.L, ugcg.S, XB5871033.L, XB5871033.S, XB5947713.L, XB990816.L, XB990816.S, xxylt1.S, xylt1.L, xylt1.S, xylt2.L

Further genes annotated to more specific terms (221):
b3galt2l.4.L, galnt1.S, abo.3.L, b3galt1.L, pygm.S, b4galnt4.S, pigm.L, qprt.L, b3gat3.L, st3gal2.L, pofut1.L, mgat1.S, mgat4d.L, mgat3.S, galnt10.L, galnt13.S, tmtc4.L, nampt.L, fut1.S, colgalt1.S, tnks2.S, b3gat1l.L, galnt11.L, tmtc3.L, st3gal8.S,
b3galt1.S, tiparp.S, agl.L, st8sia5.L, parp12.3.S, tmtc1.S, b4galnt2.L, parp11.S, galnt6.S, galnt16.L, has2.L, parp2.S, b3gnt7.L, alg13l.L, alg3.S, b4galnt1.L, colgalt1.L, b4galnt3.S, uggt2.L, b3galt2l.2.L, b3galt6.L, alg6.L, mgat1.L, stt3b.L, chpf2.S,
pygl.L, galnt2.S, tmtc1.L, chsy1.L, st8sia2.L, b3gnt3.S, st8sia3.S, art1.L, st6gal1.S, b3galt6.S, agl.S, st6galnac3.L, pofut2.L, st3gal5.S, galnt14.S, tmtc2.S, pigp.L, galnt5.L, abo.2.L, st6gal1.L, upp1.L, b3galt2l.5.L, uggt2.S, pnp.L, qtrt1.S,
b4galnt1.S, dpm1.L, pigq.L, b3gnt9.L, mgat4d.S, qng1.L, umps.L, mgat5b.L, st3gal5.L, b3gnt3.2.L, XB5799088.L, stt3a.S, b3gat2.L, pnp.S, stt3b.S, pomgnt1.S, pygb.S, st3gal6.S, prtfdc1.L, aprtl.L, has2.S, fut1.L, fut2.S, galnt3.L, stt3a.L,
tnks.S, galnt13.L, st8sia2.S, st6galnac2.L, pygl.S, mtap.L, abo2.S, st8sia1.L, st8sia4.L, tiparp.L, st3gal1.L, mgat2.L, b3galt4.L, b3gnt2.S, mgat5.L, parp11.L, alg5.L, st8sia3.L, ugt3a2.L, has1.S, b3gnt2.L, b3gat1.S, galnt14.L, parp8.S, parp4.L,
pygb.L, st3gal4.L, lacc1.L, b3gnt4.S, art5.S, mgat2.S, art1.S, csgalnact1.L, fut2.L, chsy1.S, parp2.L, b3galnt2.L, b3galt5l.L, b3galt1l.2.L, art5.L, st6galnac2.S, tmtc2.L, parp16.L, nampt.S, b3galt2.L, uggt1.L, ppat.L, galnt11.S, qtrt2.L, ugt1a6.S,
st6galnac5.L, st6gal2.S, ugt1a1.L, gys1.L, mgat3.L, hprt1.S, b3gnt7.S, pofut2.S, mgat4g.S, st8sia4.S, galnt6.3.L, st3gal6.L, aprt.L, b3gnt5.S, colgalt2.L, alg10.L, b3galt2l.7.S, alg10.S, st3gal8.L, upp2.L, a4gnt.L, st8sia6.S, pomt1.S, alg5.S, dtx3l.S,
csgalnact2.L, gba1.L, b3gnt4.L, parp3.L, csgalnact1.S, abo2.L, st6gal2.L, galnt3.S, parp14l.L, b3gat2.S, alg8.S, alg13.L, parp12.3.L, b3gnt5.L, mgat2l.L, hprt1.L, b4galnt3.L, b3galt2l.6.S, st3gal2.S, rxylt1.S, b4gat1.L, pomt2.L, b4galnt4.L, alg6.S, galnt5.S,
ugt8.L, ugt8.S, st3gal1.S, mgat4a.L, gbe1.L, poglut1.S, pigc.L, ppat.S, st3gal3.S, b3gat1l.S, b3galt5.2.S, parp9.L, parp10.S, chpf.S, chpf.L, has3.S, gbe1.S, mgat4a.S, parp1.L, dpm1.S, upp2.S
